Organism: Homo sapiens
Source: LncTarD

Positively regulated targets (7):
- CCND1 (cyclin D1): Lung adenocarcinoma, ceRNA(miR-20b-5p), cell growth(+);cell proliferation(+); PMID 31686834
- IGF2BP3 (insulin like growth factor 2 mRNA binding protein 3): Hepatocellular carcinoma, cell proliferation(+);cell metastasis(+);apoptosis process(-);cancer progression(+); PMID 31656043
- IP6K2 (inositol hexakisphosphate kinase 2): Glioblastoma, ceRNA(miR-339-3p), cell proliferation(+);apoptosis process(-); PMID 32176627
- KIF23 (kinesin family member 23): Cervical cancer, ceRNA(miR-107), cell proliferation(+);cell migration(+);cell invasion(+);epithelial to mesenchymal transition(+);tumorigenesis(+); PMID 31640853
- PPARA (peroxisome proliferator activated receptor alpha): Hepatocellular carcinoma, ceRNA(miR-9-5p), cell viability(-);cell proliferation(-);cell invasion(-);cell migration(-); PMID 31480990
- TGFB2 (transforming growth factor beta 2): Breast cancer, ceRNA(miR-23b-5p), cell proliferation(+);cell migration(+);cell invasion(+); PMID 34956437
- TRAF5 (TNF receptor associated factor 5): Hepatocellular carcinoma, cell proliferation(+);cell metastasis(+);apoptosis process(-);cancer progression(+); PMID 31656043

Negatively regulated targets (3):
- DKK1 (dickkopf Wnt signaling pathway inhibitor 1): Lung adenocarcinoma, histone modification, cell proliferation(+);cell migration(+);WNT/beta-catenin signaling pathway(+); PMID 31027730
- HTRA3 (HtrA serine peptidase 3): Lung adenocarcinoma, cell proliferation(+);cell migration(+);cell invasion(+);apoptosis process(-); PMID 31180543
- MIR451A (microRNA 451a): Colorectal cancer, sponge, cell proliferation(+);apoptosis process(-);cell metastasis(+); PMID 32934693

Targets, other relation (2):
- AKT1 (AKT serine/threonine kinase 1): Non-small cell lung cancer, cell growth(+);cell metastasis(+);prognosis(-); PMID 32796958
- EZH2 (enhancer of zeste 2 polycomb repressive complex 2 subunit): Lung adenocarcinoma, interact with protein, cell proliferation(+);cell migration(+);cell invasion(+);apoptosis process(-); PMID 31180543

Regulator (lncRNA or gene): LINC00467 (long independently transcribed non-coding RNA 467)
